# regulation of vesicle size

Organism: Bos taurus
Source: Gene Ontology annotations
Aspect: biological process
Evidence codes: IEA electronic annotation

Any process that modulates the size of a vesicle.

Genes annotated directly (2):
- RAB22A (RAB22A, member RAS oncogene family): involved in, IEA
- PICALM (phosphatidylinositol binding clathrin assembly protein): involved in, IEA

Further genes annotated to more specific terms (1):
- ALS2 (alsin Rho guanine nucleotide exchange factor ALS2)

Identifier: GO:0097494
Parent terms: is a regulation of cellular component size
Child terms with annotated genes: regulation of endosome size (1)
